# endothelial cell proliferation

Organism: Homo sapiens
Source: Harmonizome dataset GO Biological Process Annotations 2015
Set type: biological process

The multiplication or reproduction of endothelial cells, resulting in the expansion of a cell population. Endothelial cells are thin flattened cells which line the inside surfaces of body cavities, blood vessels, and lymph vessels, making up the endothelium. (Gene Ontology, GO_0001935)

Genes (19):
ERN1, CD34, ACVRL1, LOXL2, PRKX, BMP4, NRARP, APOA1, NOX5, BMPER, MMP14, SEMA5A, HMOX1, DLG1, SCARB1, THAP1, ITGB1BP1, ANGPT4, TEK

Link: http://amigo.geneontology.org/amigo/term/GO:0001935
